# RICOLINOSTAT

Organism: Homo sapiens
Source: DGIdb

Targets (6):
- HDAC3 (histone deacetylase 3): inhibitor; GuideToPharmacology
- HDAC6 (histone deacetylase 6): inhibitor; ChEMBL, GuideToPharmacology, TTD, TdgClinicalTrial
- HDAC8 (histone deacetylase 8): inhibitor; GuideToPharmacology
- HDAC2 (histone deacetylase 2): inhibitor; GuideToPharmacology
- HDAC9 (histone deacetylase 9): TTD
- HDAC1 (histone deacetylase 1): inhibitor; GuideToPharmacology
